Congenital contractures
Homo sapiens, Enrichr library Rare Diseases GeneRIF ARCHS4 Predictions

Set type: genes associated with a disease
Resource: https://www.ncbi.nlm.nih.gov/gene/about-generif

Genes (200):
SMPX, TMOD4, FYCO1, COQ8A, MYOM3, LAMC1, MYOZ1, MYO18B, MYF6, CAP2, FITM1, MYOM1, STAC3, RTN2, ACTA1, EFEMP2, MRC2, LMOD2, APOBEC2, PGM1, COL5A1, RPL3L, KLHL41, KLHL38, TNNT1,
BIN1, SGCA, CACNB1, PHKA1, PGAM2, MAST2, SMTNL1, TRIO, FHL3, EHD2, TMEM52, CA3, SMYD1, MYBPC2, CAND2, OPTN, SRL, ALPK3, SMCO1, HDLBP, CFL2, LRP1, SGCG, ASB10, HSPB2-C11orf52,
KIF13A, ADSS1, CALML6, BTBD1, SH3BGR, CACNA1S, CH17-472G23.4, TMEM38A, TIMP2, GYS1, CAVIN4, TPM2, JPH1, SCN4A, LAMB2, NFIX, ASB5, NDST1, LDB3, FBP2, PRKAG3, MYOM2, FHL1, RP11-766F14.2, UCP3,
SYPL2, SAMD4A, AMOTL1, MPRIP, ENO3, STYXL2, TCAP, ZBTB47, TNNC2, MYO1C, DUSP29, PRKACA, ACTN3, NFE2L1, KLHL40, MXRA8, CASQ1, TNNI1, CORO6, RBM24, MB, FBN1, MYL11, TTN, SETD7,
SERPINH1, MYOT, UNC45B, TACC2, MYPN, SYNPO, TRIM54, OBSCN, FSTL1, GPC1, PROB1, LRRC39, TCEA3, MYO18A, CLTCL1, ARHGEF17, PDLIM3, SH3PXD2A, COL1A1, KCNJ12, SNTA1, SEMA6C, PPP1R3A, TXLNB, PDE4DIP,
PXDN, CSRP3, RYR1, PYGM, RPL7P3, DHRS7C, AC013461.1, NRAP, PPP1R3C, ANKRD23, MAP4, COX6A2, LRRC20, AGL, KIRREL1, OGDH, AMPD1, CMYA5, VGLL2, XIRP2, PACSIN3, PPDPFL, LRRC14B, JPH2, MYBPC1,
SLC12A4, TRDN, YIPF7, DES, MYADML2, MYLK2, ACTN2, USP13, FBXO40, PFKM, HSPB2, CDC42BPB, TNNI2, MYH2, DCAF6, SLN, TEAD1, COL16A1, TNNT3, SMTNL2, SRPK3, TNNC1, ASB2, SYNM, SPEG,
MYL1, CHRND, MYH1, CACNG1, SVIL, HSPB8, C10orf71, NT5C1A, SHISA4, HSPB6, PLPP7, PARVA, PDGFRB, ATP2A1, PERM1, NEB, HJV, PEBP4, LMCD1, CKM, ATP2A2, LOXL2, KIF1C, ABRA, DUSP13B
